Organism: Homo sapiens
Source: miEAA, miRTarBase mature

microRNAs (57):
- hsa-miR-1-3p
- hsa-miR-1-5p
- hsa-miR-1252-3p
- hsa-miR-1253
- hsa-miR-1277-5p
- hsa-miR-128-3p
- hsa-miR-1295b-3p
- hsa-miR-133a-3p
- hsa-miR-133b
- hsa-miR-15a-3p
- hsa-miR-185-5p
- hsa-miR-190a-3p
- hsa-miR-1972
- hsa-miR-216a-3p
- hsa-miR-3148
- hsa-miR-3176
- hsa-miR-3179
- hsa-miR-3185
- hsa-miR-3622b-5p
- hsa-miR-3662
- hsa-miR-3681-3p
- hsa-miR-3688-3p
- hsa-miR-423-3p
- hsa-miR-4253
- hsa-miR-4271
- hsa-miR-4306
- hsa-miR-4428
- hsa-miR-449b-3p
- hsa-miR-4524a-3p
- hsa-miR-4644
- hsa-miR-4662a-5p
- hsa-miR-4685-5p
- hsa-miR-4716-3p
- hsa-miR-4717-5p
- hsa-miR-4725-3p
- hsa-miR-4761-3p
- hsa-miR-4773
- hsa-miR-4786-3p
- hsa-miR-5011-5p
- hsa-miR-5580-3p
- hsa-miR-5704
- hsa-miR-589-3p
- hsa-miR-6124
- hsa-miR-615-3p
- hsa-miR-625-5p
- hsa-miR-656-3p
- hsa-miR-6716-5p
- hsa-miR-6770-5p
- hsa-miR-6780b-5p
- hsa-miR-6794-5p
- hsa-miR-6798-5p
- hsa-miR-6837-5p
- hsa-miR-6862-5p
- hsa-miR-6864-5p
- hsa-miR-6890-3p
- hsa-miR-7515
- hsa-miR-93-3p

microRNA set: TAGLN2
